CM4AI U2OS Protein Localization Assemblies
Organism: Homo sapiens
Source: Enrichr
Each entry lists subunits of a protein complex or assembly.

NUCLEAR TRANSCRIPTION REGULATORS: TAF7L, UBA3, KPNA5, KPNA6, BRD7
NUCLEAR TRANSPORT AND GENE EXPRESSION REGULATION: COMMD9, DUSP22, NRBF2, PHF21A, COMMD1, NUP188, NUP88, E2F6
NUCLEOCYTOPLASMIC TRANSPORT AND POST-TRANSCRIPTIONAL REGULATION: UBE2I, ESRP1, RCC1, CDA, RAN
POTENTIAL CILIARY FUNCTION AND ASSEMBLY: CCDC9B, CCDC9, TUSC1, ERH, LRRC45
PRC1 COMPLEX: ACBD6, RPS6KA6, PCGF5, AUTS2, GPATCH2, FBRSL1, GPATCH2L, RP9
PROTEASOME ASSEMBLY AND REGULATION: RNF34, PSME4, PSME3, PSMG2, PSME3IP1
PROTEIN QUALITY CONTROL AND DNA REPAIR COMPLEX: MPG, DAZAP1, RTCB, DDI2, UBR5, UBE3A, RAD23B, RAD23A
R2TP COMPLEX: ACTR6, INTS10, PIH1D1, RUVBL2, RPAP3
REGULATION OF APOPTOSIS AND RNA MODIFICATION: ANXA2, BCL2L12, WDR6, FTSJ1, UBAC1
REGULATION OF CELLULAR SIGNALING AND TRANSCRIPTION: CSRNP1, PPP1R2, ZFYVE16, CNST, PMF1-BGLAP, SHOC2
REGULATION OF CIRCADIAN RHYTHM AND RESPONSE TO HYPOXIA: PER2, ANKRD49, NDN, HIF1AN, NFKB1
REGULATION OF GENE EXPRESSION AND CELLULAR STRESS RESPONSE: CGGBP1, TRPM3, SPIN4, PPARGC1B, TOPORS
REGULATION OF GENE EXPRESSION AND CHROMATIN REMODELING: KDM3A, USP7, POGK, TCEAL1, RNF220
REGULATION OF GENE EXPRESSION AND CHROMOSOMAL STABILITY: TMSB4X, SSBP2, GABPB1, LRRC20, WDHD1
REGULATION OF MRNA PROCESSING AND PROTEIN UBIQUITINATION: ANKRD13D, SMURF1, MPLKIP, CSTF1, WRNIP1, ITCH, ENTREP3, TRIM35
REGULATION OF MRNA TRANSLATION AND CELLULAR METABOLISM: ALDH1L1, SLC7A8, SKIC3, MSI1, TRNAU1AP
RNA POLYMERASE II: POLR3A, URI1, POLR2B, POLR2C, POLR3H, GPN1, POLR2I, RPAP1
RNA POLYMERASE II TRANSCRIPTIONAL REGULATION AND MRNA PROCESSING: CDK9, POLE2, ZNF638, TCEANC2, PAF1, DCP2
RNA PROCESSORS: CCDC9B, CCDC9, DROSHA, TUSC1, TASOR2, ERH, LRRC45
SEPTIN COMPLEX 1: RGS3, SEPTIN3, CDC42EP4, FLOT2, SEPTIN6, SEPTIN4, SEPTIN8
SEPTIN COMPLEX 2: SEPTIN3, CDC42EP4, SEPTIN6, SEPTIN4, SEPTIN8
SIGNAL RECOGNITION PARTICLE (SRP) ASSOCIATED PROTEIN TRANSLOCATION: MAPK11, MOV10, MTHFD2, CPNE5, SRP54, SRP68, SRP14
SNARE COMPLEX: STX16, GOSR2, STX8, STX7, VTI1B, STX6, STX12, VAMP4
SNRNP ASSEMBLY: COIL, PCP4, GEMIN2, DDX23, RAB8A
STRIPAK COMPLEX: STRIP1, STK24, STRN, STRN3, STRN4
TRANSCRIPTION FACTOR IID COMPLEX (TFIID): TAF8, TAF6, TAF5, TAF4, TAF3
TRANSCRIPTION FACTOR TFTC COMPLEX: ALKBH5, TRRAP, TSHZ2, ASH1L, TAF7
TRNA SPLICING ENDONUCLEASE AND TELOMERE CAP ASSEMBLY: COLEC12, TERF1, POT1, RANGRF, TSEN2, TSEN54
UBIQUITIN-MEDIATED CELL CYCLE REGULATION: CDC34, FBXO5, FBXO4, KIF20A, BTRC, MCC
VESICLE TRAFFICKING AND REGULATION 1: GDI2, AHNAK, PPP1R16A, RRAS2, TRIM4, SYTL2, RAB27B, SYTL4
